Organism: Homo sapiens
Source: DisGeNET, all sources
Class: Neoplastic Process

Score below 0.1, mostly text-mined (8):
IL10, LGALS1, PGK1, SPP1, TDO2, YAP1, DKK1, DKK4

Disease: Tumor-Associated Process
UMLS: C1519665
